TXLNG2P
Homo sapiens, miEAA, NPInter mature

microRNAs (15):
hsa-miR-129-2-3p, hsa-miR-129-5p, hsa-miR-130a-3p, hsa-miR-130b-3p, hsa-miR-19b-1-5p, hsa-miR-217-5p, hsa-miR-223-3p, hsa-miR-301a-3p, hsa-miR-301b-3p, hsa-miR-3666, hsa-miR-367-3p, hsa-miR-375-3p, hsa-miR-409-5p, hsa-miR-4295, hsa-miR-454-3p
